Organism: Homo sapiens
Source: miEAA, NPInter precursor

microRNAs (2):
hsa-mir-194-2, hsa-mir-150

microRNA set: NONHSAG004065
